Organism: Homo sapiens
Source: ChEA3 tissue library, colon
Content: genes co-expressed with the factor in samples of this tissue

Co-expressed genes (300):
NSUN5P2, CXXC1, LAMTOR4, YJU2B, NME3, PPIL2, CTA-963H5.5, FO538757.1, RP11-274B21.3, CDK10, WASH6P, CCS, MTHFSD, HEXD, NT5C, VPS28, DHPS, RAD9A, TEPSIN, WASH2P, TAFAZZIN, RP11-397E7.4, AL513523.1, AL513523.2, DMAP1,
MPND, PLA2G4B, CHKB, ADAT3, WASHC1, DHRS12, CTC-260F20.3, DNAJC4, TMEM222, SELENOO, NIT1, COASY, ABT1, TRBV5-4, ZFTRAF1, CPT1B, CTC-232P5.4, LRIT2, RPLP2P1, TRAV13-1, RHOT2, HMGCL, PAXX, ZNF18, UBA52P7,
RAB24, INO80E, RTN3P1, MRPS25, RP11-546B8.1, PHKG2, RP11-137N23.1, ASS1P4, CDK5RAP3, ATG4B, FBXL6, HDAC10, RP11-291L19.1, IRF3, THRAP3P1, DHRS1, NDUFA13, ARRDC1, CLASRP, PLA2G6, RP11-274B21.4, RP11-159H22.1, TRBV5-5, DCST2, FBXL15,
RP11-766H1.1, RP11-57C13.5, INTS11, PRDX2P4, NOSIP, SHARPIN, HSPA8P7, RPL23AP17, IGHV7-40, INPP5K, MIB2, ZNF692, RP11-216N21.2, FAM229A, APBB3, CRIPAK, RPL31P61, LTK, EIF3KP2, PMM1, CCHCR1, H2AZP3, ZNF513, SSNA1, UBXN1,
PEF1, PIH1D1, INO80B-WBP1, MRPL41, MICAL1, RP4-570O12.2, MAEA, MAN2C1, RP4-803A2.1, CHKB-CPT1B, CRTC2, AP000347.4, UPK3BL1, TRAPPC14, ATP5MC1P5, FAM193B, RP1-22N22.1, RPS15AP17, GGA1, HLA-T, TNNC2, FAM156B, CDSN, DYNLL1P1, DCAF15,
AC013262.1, TMEM86B, RPL6P25, FASTK, KRT17P8, RP11-165H4.2, GAPDHP31, SPRN, AC013404.1, AC021016.7, AC079922.2, RP11-339A11.1, OSGEP, MAMDC4, P2RY4, TPM3P8, ZNF524, AC073135.2, TPT1P14, EEF1GP7, RP11-371E8.2, VPS9D1, PRELID3BP7, RP1-169I5.4, RP11-123J14.1,
QTRT1, CCDC61, RPL7AP38, EIF1P2, CTD-2302E22.1, RPS4XP23, RAB4B, RP11-61F5.1, RP11-10F11.2, AC004069.1, RP11-157L10.1, PRR13P7, CTB-47B11.1, RP1-107N3.2, RPL12P19, RP11-96J19.1, RPSAP32, STK11IP, RP11-83M16.1, RP11-407P15.2, RP11-4M23.4, DSTNP4, SLC25A5P9, OSTCP4, H2AC2P,
RP13-383K5.4, RP4-583P15.15, AC073072.7, RXRB, STAP2, AC007386.3, IGHV3OR16-11, RP11-403P14.1, ZNF679, RP11-328J14.2, RPS6P7, HMGN2P23, WASH7P, RP11-44N12.4, H2AZP5, RP4-631H13.5, RP11-188I24.1, CTC-559E9.9, ATG4D, MTND4P16, CTAGE13P, HIGD1AP14, SLC33A2, CYCSP1, RP11-114F3.2,
RPL9P18, OSTCP2, HCN3, RP11-444B24.2, COX6CP16, RBMXP1, RP1-182O16.2, PRR14, BDP1P, SIRT3, RP5-1097F14.1, RPL18AP16, AC005019.2, RP11-305L7.5, RP4-612C19.1, HPS1, TUBAP4, CIAO3, IGLV7-35, RP4-785G19.2, RP1-273G13.2, TMIGD3, ZFYVE27, CTD-3214H19.12, AAAS,
D2HGDH, BUD31P2, EGLN2, RP11-655B23.1, CTA-242H14.1, PRDX3P2, FITM1, TPRKBP1, NDUFV1, CDK11A, UQCC2, ST13P20, RPS20P24, CYCSP4, PPIAP21, CTC-425K20.1, C1orf35, AC007016.3, RPL7P22, ELOBP2, AC069154.4, RPS2P28, RPL7P7, RPL12P8, HMGN2P32,
TSEN54, UCKL1, CTD-2315A10.1, CTD-2235C13.1, AC096775.2, RPS26P54, SLC25A28, STX10, AC010522.1, SLC25A5P4, PPP4C, MT1HL1, LAMTOR5P1, PNKP, UQCRC2P1, CCDC12, BRIX1P1, RPL36AP40, NDUFB10P1, COX4I1, POLL, RPL31P50, SNRNP70, PPIAP19, RPS3P7,
RFXANK, GSDMD, PSMA2P2, FTH1P1, RPL32P9, RP11-618I10.4, RP3-455J7.3, RPL23AP71, CTC-209L16.1, NDUFB4P12, RPS8P10, PGLS, RPL10P5, GAPDHP29, ARSA, PNPLA2, AC008427.2, RP11-630I5.1, RP11-383G10.3, SH2B1, RPS27P15, AC243756.1, IL11RA, RPL23AP24, AC019084.7

Transcription factor: ZBTB48 (zinc finger and BTB domain containing 48)
